BIOCARTA_NTHI_PATHWAY
Rattus norvegicus, MSigDB C2, Enrichment Map gene sets

Note: members projected from human orthologs

Genes (21):
Chuk, Crebbp, Dusp1, Ikbkb, Il1b, Map2k3, Map2k6, Map3k14, Map3k7, Mapk11, Mapk14, Myd88, Nfkb1, Nfkbia, Nr3c1, Rela, Smad3, Smad4, Tgfbr1, Tgfbr2, Tnf
